Phenotype: Laryngeal stridor
Species: Homo sapiens
Database: Human Phenotype Ontology gene annotations
Description: An abnormal high-pitched noisy sound, occurring during inhalation or exhalation caused by the incomplete obstruction in the throat.
Identifier: HP:0006511
Synonyms: Laryngeal stidor
Parent terms: is a Abnormal larynx physiology

Genes with this phenotype in their diseases (7):
- ASAH1 (N-acylsphingosine amidohydrolase 1): Farber disease (ORPHA:333, occasional)
- BRF1 (BRF1 general transcription factor IIIB subunit): cerebellar-facial-dental syndrome (OMIM:616202, 2/6); Cerebellar-facial-dental syndrome (ORPHA:444072, frequent)
- BTD (biotinidase): Biotinidase deficiency (ORPHA:79241, occasional)
- PLP1 (proteolipid protein 1): Pelizaeus-Merzbacher disease, connatal form (ORPHA:280210, frequent)
- PRNP (prion protein (Kanno blood group)): Fatal familial insomnia (ORPHA:466, frequent)
- TAF1 (TATA-box binding protein associated factor 1): X-linked dystonia-parkinsonism (ORPHA:53351, occasional)
- UBE3B (ubiquitin protein ligase E3B): oculocerebrofacial syndrome, Kaufman type (OMIM:244450)
